Organism: Rattus norvegicus
Source: Gene Ontology annotations
Aspect: biological process
Evidence codes: IEA electronic annotation; ISO sequence orthology

Genes annotated directly (1):
- Sat1 (spermidine/spermine N1-acetyl transferase 1): involved in, ISO

Genes annotated directly: involved in, IEA (8):
Azin1, Azin2, Ldc1, LOC120101528, Odc1, Sms, Smsl1, Srm

Shown not to apply (1):
- Sat2 (spermidine/spermine N1-acetyltransferase family member 2): involved in, ISO

Further genes annotated to more specific terms (2):
Amd1, Paox

GO term: polyamine biosynthetic process
The chemical reactions and pathways resulting in the formation of polyamines, any organic compound containing two or more amino groups.
Identifier: GO:0006596
Synonyms: polyamine anabolism; polyamine biosynthesis; polyamine formation; polyamine synthesis
Parent terms: is a polyamine metabolic process; is a biogenic amine biosynthetic process
Child terms with annotated genes: spermine biosynthetic process (5); spermidine biosynthetic process (3); putrescine biosynthetic process (5)
